Ammonia Recycling
Homo sapiens, PathWhiz, Enrichment Map gene sets

Identifier: PW000009

Genes (12):
- AMT (aminomethyltransferase)
- AQP8 (aquaporin 8)
- ASNS (asparagine synthetase (glutamine-hydrolyzing))
- ASRGL1 (asparaginase and isoaspartyl peptidase 1)
- CPS1 (carbamoyl-phosphate synthase 1)
- DLD (dihydrolipoamide dehydrogenase)
- GLDC (glycine decarboxylase)
- GLS2 (glutaminase 2)
- GLUD1 (glutamate dehydrogenase 1)
- GLUL (glutamate-ammonia ligase)
- HAL (histidine ammonia-lyase)
- SDS (serine dehydratase)
